male gamete generation
Rattus norvegicus, Gene Ontology annotations

Generation of the male gamete; specialised haploid cells produced by meiosis and along with a female gamete takes part in sexual reproduction.

Identifier: GO:0048232
Parent terms: is a gamete generation
Child terms with annotated genes: male meiotic nuclear division (63); spermatogenesis (754)
Aspect: biological process
Further genes annotated only to more specific terms: 772
Evidence codes: IEA electronic annotation; IMP mutant phenotype; ISO sequence orthology; ISS sequence or structural similarity

Genes annotated directly (4):
- Mcm8 (minichromosome maintenance 8 homologous recombination repair factor): involved in, ISS; IEA; ISO
- Hrob (homologous recombination factor with OB-fold): involved in, ISS; ISO
- Prdm9 (PR/SET domain 9): involved in, ISS; ISO
- Adamts16 (ADAM metallopeptidase with thrombospondin type 1 motif, 16): involved in, IMP PMID:24983376
